Organism: Homo sapiens
Source: Gene Ontology annotations
Aspect: molecular function
Evidence codes: IBA biological aspect of ancestor; IMP mutant phenotype; ISS sequence or structural similarity

Genes annotated directly (2):
- SDHB: enables, ISS
- ACO1 (aconitase 1): enables, IMP PMID:1281544; IBA

GO term: 3 iron, 4 sulfur cluster binding
Binding to a 3 iron, 4 sulfur (3Fe-4S) cluster; this cluster consists of three iron atoms, with the inorganic sulfur atoms found between the irons and acting as bridging ligands. It is essentially a 4Fe-4S cluster with one iron missing.
Identifier: GO:0051538
Synonyms: 3 Fe 4 S cluster binding; 3 iron, 4 sulphur cluster binding; 3Fe-4S cluster binding; iron-sulfur cluster 3Fe-4S binding; iron-sulphur cluster 3Fe-4S binding; triiron tetrasulfide cluster binding
Parent terms: is a iron-sulfur cluster binding
